Organism: Homo sapiens
Source: miEAA, miRTarBase mature

microRNAs (26):
hsa-miR-145-5p, hsa-miR-375-3p, hsa-miR-4484, hsa-miR-219a-5p, hsa-miR-524-5p, hsa-miR-941, hsa-miR-6768-3p, hsa-miR-508-3p, hsa-miR-520d-5p, hsa-miR-381-5p, hsa-miR-6866-5p, hsa-miR-411-5p, hsa-miR-99b-3p, hsa-miR-4782-3p, hsa-miR-4445-5p, hsa-miR-6766-3p, hsa-miR-4304, hsa-miR-495-3p, hsa-miR-215-5p, hsa-miR-197-3p, hsa-miR-4448, hsa-miR-548an, hsa-miR-99a-3p, hsa-miR-192-5p, hsa-miR-5688,
hsa-miR-6796-3p

microRNA set: CEP19
